Organism: Macaca mulatta
Source: Gene Ontology annotations
Aspect: biological process
Evidence codes: IEA electronic annotation

Genes annotated directly: involved in, IEA (4):
HDAC6 ISG15 TRIM65 ZDHHC1

Further genes annotated to more specific terms (1):
ABCA3

GO term: positive regulation of protein oligomerization
Any process that activates or increases the frequency, rate or extent of protein oligomerization.
Identifier: GO:0032461
Synonyms: up regulation of protein oligomerization; up-regulation of protein oligomerization; upregulation of protein oligomerization
Parent terms: is a positive regulation of protein-containing complex assembly; is a regulation of protein oligomerization
Regulates: positively regulates protein complex oligomerization
Child terms with annotated genes: positive regulation of protein homooligomerization (1)
